# protein-cysteine S-myristoyltransferase activity

Organism: Rattus norvegicus
Source: Gene Ontology annotations
Aspect: molecular function
Evidence codes: IEA electronic annotation; ISO sequence orthology; ISS sequence or structural similarity

Catalysis of the transfer of a myristoyl (systematic name, tetradecanoyl) group to a sulfur atom on a cysteine residue of a protein molecule in the reaction: tetradecanoyl-CoA + L-cysteinyl-[protein] = CoA + S-tetradecanoyl-L-cysteinyl-[protein].

Genes annotated directly (2):
- Zdhhc2 (zDHHC palmitoyltransferase 2): enables, ISS; IEA; ISO
- Zdhhc20 (zDHHC palmitoyltransferase 20): enables, ISO

Genes annotated directly: enables, ISS; IEA (4):
Zdhhc15, Zdhhc17, Zdhhc3, Zdhhc7

Identifier: GO:0019705
Parent terms: is a myristoyltransferase activity; is a protein-cysteine S-acyltransferase activity
